Gene set: PC(16:0/22:4(7Z,10Z,13Z,16Z))
Species: Homo sapiens
Database: Harmonizome dataset HMDB Metabolites of Enzymes
Link: http://www.hmdb.ca/metabolites/HMDB07988
Set type: metabolite
Association: protein-metabolite associations by manual literature curation
Measurement: association by literature curation

Genes (77):
- PCYT1B (phosphate cytidylyltransferase 1B, choline)
- CHPT1 (choline phosphotransferase 1)
- PEBP1 (phosphatidylethanolamine binding protein 1)
- PITPNM2 (phosphatidylinositol transfer protein membrane associated 2)
- ATP8B4 (ATPase phospholipid transporting 8B4 (putative))
- PLA2G2E (phospholipase A2 group IIE)
- ATP11C (ATPase phospholipid transporting 11C (ATP11C blood group))
- PLSCR2 (phospholipid scramblase 2)
- ATP8B1 (ATPase phospholipid transporting 8B1)
- LRAT (lecithin retinol acyltransferase)
- PITPNM3 (PITPNM family member 3)
- CLC (Charcot-Leyden crystal galectin)
- PLA2G15 (phospholipase A2 group XV)
- PLA2G12A (phospholipase A2 group XIIA)
- PLA2G5 (phospholipase A2 group V)
- PLSCR4 (phospholipid scramblase 4)
- PLCD3 (phospholipase C delta 3)
- ATP8B3 (ATPase phospholipid transporting 8B3)
- PITPNM1 (phosphatidylinositol transfer protein membrane associated 1)
- PCTP (phosphatidylcholine transfer protein)
- MOGAT2 (monoacylglycerol O-acyltransferase 2)
- LPCAT1 (lysophosphatidylcholine acyltransferase 1)
- ATP11A (ATPase phospholipid transporting 11A)
- ATP8A1 (ATPase phospholipid transporting 8A1)
- ATP8A2 (ATPase phospholipid transporting 8A2)
- PLA2G4A (phospholipase A2 group IVA)
- PLA2G4D (phospholipase A2 group IVD)
- PLSCR3 (phospholipid scramblase 3)
- PLD2 (phospholipase D2)
- PLA2G4C (phospholipase A2 group IVC)
- PLD1 (phospholipase D1)
- SGMS2 (sphingomyelin synthase 2)
- ATP11B (ATPase phospholipid transporting 11B (putative))
- PLA2G6 (phospholipase A2 group VI)
- ATP10D (ATPase phospholipid transporting 10D (putative))
- PLA2G3 (phospholipase A2 group III)
- PLA2G2C (phospholipase A2 group IIC)
- ATP10B (ATPase phospholipid transporting 10B (putative))
- PLA2G1B (phospholipase A2 group IB)
- PLB1 (phospholipase B1)
- ABCB4 (ATP binding cassette subfamily B member 4)
- ATP8B2 (ATPase phospholipid transporting 8B2)
- ARFGAP1 (ARF GTPase activating protein 1)
- PLTP (phospholipid transfer protein)
- PLA2G10 (phospholipase A2 group X)
- CEPT1 (choline/ethanolamine phosphotransferase 1)
- PLD6 (phospholipase D family member 6)
- PLA2G4B (phospholipase A2 group IVB)
- PEBP4 (phosphatidylethanolamine binding protein 4)
- PLSCR1 (phospholipid scramblase 1)
- PEMT (phosphatidylethanolamine N-methyltransferase)
- LPCAT3 (lysophosphatidylcholine acyltransferase 3)
- LPCAT2 (lysophosphatidylcholine acyltransferase 2)
- ATP9A (ATPase phospholipid transporting 9A)
- SGMS1 (sphingomyelin synthase 1)
- PLA2G4E (phospholipase A2 group IVE)
- PLA2G4F (phospholipase A2 group IVF)
- APOA5 (apolipoprotein A5)
- PITPNA (phosphatidylinositol transfer protein alpha)
- BDH1 (3-hydroxybutyrate dehydrogenase 1)
- PLD3 (phospholipase D family member 3)
- LYPLA1 (lysophospholipase 1)
- PLA2G2F (phospholipase A2 group IIF)
- PLA2G2D (phospholipase A2 group IID)
- PLD4 (phospholipase D family member 4)
- PLA2G12B (phospholipase A2 group XIIB)
- ATP10A (ATPase phospholipid transporting 10A (putative))
- PNPLA6 (patatin like domain 6, lysophospholipase)
- PCYT1A (phosphate cytidylyltransferase 1A, choline)
- PLA2G2A (phospholipase A2 group IIA)
- PTDSS1 (phosphatidylserine synthase 1)
- PLSCR5 (phospholipid scramblase family member 5)
- CHKA (choline kinase alpha)
- SCGB1A1 (secretoglobin family 1A member 1)
- LCAT (lecithin-cholesterol acyltransferase)
- LYPLA2 (lysophospholipase 2)
- PITPNB (phosphatidylinositol transfer protein beta)
